# plasma membrane bounded cell projection assembly (GO:0120031)

Organism: Caenorhabditis elegans
Source: WormEnrichr library Coexpression Predicted GO Biological Process 2018
Set type: genes predicted for the term from their co-expression with genes already linked to it

Genes (200):
abch-1, abts-3, acr-12, acr-14, acr-2, acy-1, acy-2, aex-3, aptf-1, arl-3, ast-1, atgp-1, B0198.3, B0205.4, bbs-1, bbs-2, bbs-8, bug-1, bus-17, bus-18, C56G2.4, calf-1, cav-2, ccb-1, ccep-290,
cdkl-1, ceh-22, ceh-31, ceh-34, ceh-48, ceh-6, ces-1, che-11, che-12, che-13, che-2, che-3, cka-2, clhm-1, clip-1, cmk-1, cpna-5, cup-4, daf-10, daf-19, dep-1, dhhc-11, dma-1, dyf-1, dyf-18,
dyf-2, dyf-6, egl-30, egl-38, ehn-3, ets-5, exc-5, exc-7, F10E7.9, F26E4.3, F47G4.4, fax-1, fmi-1, gar-2, gbb-2, gcy-18, gcy-32, gcy-36, gcy-8, glc-3, glr-1, glr-5, glr-8, gsa-1, his-41,
hlh-13, hlh-15, hlh-6, ift-139, ift-20, ift-74, ift-81, ifta-1, ifta-2, inpp-1, ins-6, jbts-14, jkk-1, jnk-1, K07C11.10, kin-29, lad-2, ldb-1, lgc-20, lgc-23, lgc-25, lgc-26, lgc-27, lgc-28, lgc-38,
lgc-39, lgc-4, lim-4, lim-7, lin-11, mab-9, madd-4, mapk-15, marc-4, marc-5, mcp-1, mdl-1, mec-10, mec-17, mec-18, mec-2, mec-3, mec-7, mec-9, mks-2, mks-3, mks-5, mks-6, mksr-1, mksr-2,
mps-1, mps-2, nab-1, nmgp-1, nphp-1, nphp-4, npr-18, odr-2, osm-1, osm-12, osm-5, osm-6, pag-3, plx-2, ptb-1, ptp-3, qui-1, rab-28, rbf-1, rgs-1, rgs-3, rhgf-2, ric-19, rrc-1, sad-1,
ser-2, sfrp-1, sgn-1, slo-1, snet-1, snn-1, snt-4, sol-1, stn-1, syd-1, syg-1, tag-180, tba-6, tbc-16, tbc-18, tbx-2, tmem-218, tmem-231, ttx-1, twf-2, twk-11, twk-17, twk-35, twk-43, tyra-3,
unc-104, unc-115, unc-14, unc-2, unc-25, unc-3, unc-30, unc-36, unc-38, unc-4, unc-41, unc-42, unc-43, unc-6, unc-73, unc-79, unc-80, unc-86, vab-3, vps-25, xbx-1, Y57G11C.22, Y67D8C.9, zag-1, ZK792.7
